# PRECSIT (p53 regulated carcinoma associated Stat3 activating long intergenic non-protein coding transcript)

Organism: Homo sapiens
Source: LncTarD

Positively regulated targets (3):
- BRD4 (bromodomain containing 4): Pancreatic cancer, ceRNA(miR-188-3p), cell proliferation(+);colony formation(+);cell growth(+);chemosensitivity(-); PMID 30728036
- MYC (MYC proto-oncogene, bHLH transcription factor): Pancreatic ductal adenocarcinoma, transcriptional regulation, cell proliferation(+);cell invasion(+);cell migration(+); PMID 31391552
- WDR18 (WD repeat domain 18): Hepatocellular carcinoma, ceRNA(miR-542-3p), WNT/beta-catenin signaling pathway(+);cell viability(+);cell proliferation(+);cell migration(+);cell invasion(+);cell growth(+); PMID 31691159

Negatively regulated targets (1):
- CTCF (CCCTC-binding factor): Pancreatic ductal adenocarcinoma, transcriptional regulation, cell proliferation(+);cell invasion(+);cell migration(+); PMID 31391552
